# mmu-miR-1190 (microRNA 1190)

Organism: Mus musculus
Source: RegNetwork

Targets (121):
- Ankrd28 (ankyrin repeat domain 28)
- Arid4a (AT-rich interaction domain 4A)
- Atosb (atos homolog B)
- BC004004 (cDNA sequence BC004004)
- BC030336
- Bcl2l1 (BCL2-like 1)
- Bcl7a (B cell CLL/lymphoma 7A)
- Bicd2 (BICD cargo adaptor 2)
- Bmf (BCL2 modifying factor)
- Braf (B-Raf proto-oncogene, serine/threonine kinase)
- Camk2g (calcium/calmodulin-dependent protein kinase II gamma)
- Camta1 (calmodulin binding transcription activator 1)
- Cast (calpastatin)
- Cav1 (caveolin 1, caveolae protein)
- Cbx5 (chromobox 5)
- Cd28 (CD28 antigen)
- Chd5 (chromodomain helicase DNA binding protein 5)
- Chd9 (chromodomain helicase DNA binding protein 9)
- Clic5 (chloride intracellular channel 5)
- Cnksr2 (connector enhancer of kinase suppressor of Ras 2)
- Cnot9 (CCR4-NOT transcription complex, subunit 9)
- Cntnap1 (contactin associated protein-like 1)
- Colgalt2 (collagen beta(1-O)galactosyltransferase 2)
- Cpeb1 (cytoplasmic polyadenylation element binding protein 1)
- Creb5 (cAMP responsive element binding protein 5)
- Ctdspl (CTD small phosphatase like)
- Ctsa (cathepsin A)
- Dact3 (dishevelled-binding antagonist of beta-catenin 3)
- Dbn1 (drebrin 1)
- Dcx (doublecortin)
- Diaph1 (diaphanous related formin 1)
- Dusp6 (dual specificity phosphatase 6)
- Efnb2 (ephrin B2)
- Eif2s1 (eukaryotic translation initiation factor 2, subunit 1 alpha)
- Elavl2 (ELAV like RNA binding protein 2)
- Eps8 (EGFR pathway substrate 8)
- Fbxo33 (F-box protein 33)
- Fnbp1l (formin binding protein 1-like)
- Gipc1 (GIPC PDZ domain containing family, member 1)
- Git1 (GIT ArfGAP 1)
- Gmeb2 (glucocorticoid modulatory element binding protein 2)
- Grhl3 (grainyhead like transcription factor 3)
- H13 (histocompatibility 13)
- Hycc2 (hyccin PI4KA lipid kinase complex subunit 2)
- Iffo2 (intermediate filament family orphan 2)
- Impdh1 (inosine monophosphate dehydrogenase 1)
- Itga5 (integrin alpha 5 (fibronectin receptor alpha))
- Ivns1abp (influenza virus NS1A binding protein)
- Klf3 (Kruppel-like transcription factor 3 (basic))
- Kmt2a (lysine (K)-specific methyltransferase 2A)
- Lrrc15 (leucine rich repeat containing 15)
- Lrrc59 (leucine rich repeat containing 59)
- Marf1 (meiosis regulator and mRNA stability 1)
- Mbtd1 (mbt domain containing 1)
- Med13 (mediator complex subunit 13)
- Mef2c (myocyte enhancer factor 2C)
- Msrb3 (methionine sulfoxide reductase B3)
- Nav1 (neuron navigator 1)
- Ndufs4 (NADH:ubiquinone oxidoreductase core subunit S4)
- Nr1d2 (nuclear receptor subfamily 1, group D, member 2)
- Nrcam (neuronal cell adhesion molecule)
- Nrxn3 (neurexin III)
- Pan3 (PAN3 poly(A) specific ribonuclease subunit)
- Parpbp (PARP1 binding protein)
- Pclo (piccolo (presynaptic cytomatrix protein))
- Phf20l1 (PHD finger protein 20-like 1)
- Picalm (phosphatidylinositol binding clathrin assembly protein)
- Plekhh1 (pleckstrin homology, MyTH4 and FERM domain containing H1)
- Pnisr (PNN interacting serine/arginine-rich)
- Poldip2 (polymerase (DNA-directed), delta interacting protein 2)
- Ppil6 (peptidylprolyl isomerase (cyclophilin)-like 6)
- Ppp1r10 (protein phosphatase 1, regulatory subunit 10)
- Ppp1r9a (protein phosphatase 1, regulatory subunit 9A)
- Ppp4r2 (protein phosphatase 4, regulatory subunit 2)
- Ppp4r4 (protein phosphatase 4, regulatory subunit 4)
- Prmt1 (protein arginine N-methyltransferase 1)
- Prrg3 (proline rich Gla (G-carboxyglutamic acid) 3 (transmembrane))
- Ptprr (protein tyrosine phosphatase receptor type R)
- Pxk (PX domain containing serine/threonine kinase)
- Rab28 (RAB28, member RAS oncogene family)
- Rab2a (RAB2A, member RAS oncogene family)
- Rabgap1l (RAB GTPase activating protein 1-like)
- Rapgef2 (Rap guanine nucleotide exchange factor (GEF) 2)
- Rarg (retinoic acid receptor, gamma)
- Rbfox2 (RNA binding protein, fox-1 homolog (C. elegans) 2)
- Rbm14 (RNA binding motif protein 14)
- Rc3h2 (ring finger and CCCH-type zinc finger domains 2)
- Retreg3 (reticulophagy regulator family member 3)
- Riiad1 (regulatory subunit of type II PKA R-subunit (RIIa) domain containing 1)
- Rnf111 (ring finger protein 111)
- Rnf19a (ring finger protein 19A)
- Rnf44 (ring finger protein 44)
- Rprd2 (regulation of nuclear pre-mRNA domain containing 2)
- Rps6ka1 (ribosomal protein S6 kinase A1)
- Rtl3 (retrotransposon Gag like 3)
- Septin6 (septin 6)
- Shisa6 (shisa family member 6)
- Slc39a13 (solute carrier family 39 (metal ion transporter), member 13)
- Sntb2 (syntrophin, basic 2)
- Sox5 (SRY (sex determining region Y)-box 5)
- Spats2l (spermatogenesis associated, serine-rich 2-like)
- Srek1 (splicing regulatory glutamine/lysine-rich protein 1)
- Sypl2 (synaptophysin like 2)
- Thumpd1 (THUMP domain containing 1)
- Tmem260 (transmembrane protein 260)
- Trio (triple functional domain (PTPRF interacting))
- Tshz3 (teashirt zinc finger family member 3)
- Tubgcp6 (tubulin, gamma complex component 6)
- Ube2d3 (ubiquitin-conjugating enzyme E2D 3)
- Ube2q1 (ubiquitin-conjugating enzyme E2Q family member 1)
- Unc5c (unc-5 netrin receptor C)
- Wdr48 (WD repeat domain 48)
- Zbtb34 (zinc finger and BTB domain containing 34)
- Zc3h11a (zinc finger CCCH type containing 11A)
- Zc3h18 (zinc finger CCCH-type containing 18)
- Zc3h6 (zinc finger CCCH type containing 6)
- Zfhx4 (zinc finger homeodomain 4)
- Zfp148 (zinc finger protein 148)
- Zfp711 (zinc finger protein 711)
- Zfp740 (zinc finger protein 740)
- Zzef1 (zinc finger, ZZ-type with EF hand domain 1)
